Corpus_callosum (part 1 of 3)
Homo sapiens, Enrichr library Jensen TISSUES

Set type: genes or proteins expressed in a tissue or cell type
Resource: http://tissues.jensenlab.org/

Genes (9075):
A2M, AACS, AADAT, AAGAB, AAK1, AAMP, AAR2, AARS1, AARS2, AASDH, AASDHPPT, AASS, AATF, ABAT, ABCA1, ABCA10, ABCA2, ABCA3, ABCA7, ABCA8, ABCA9, ABCB1, ABCB8, ABCC10, ABCC5,
ABCC8, ABCC9, ABCD3, ABCD4, ABCE1, ABCF1, ABCF2, ABCF3, ABCG1, ABCG2, ABCG4, ABHD10, ABHD11, ABHD12, ABHD12B, ABHD14A-ACY1, ABHD14B, ABHD16B, ABHD17A, ABHD17B, ABHD17C, ABHD2, ABHD3, ABHD4, ABHD5,
ABHD6, ABHD8, ABI1, ABI2, ABI3, ABITRAM, ABL1, ABLIM1, ABLIM2, ABLIM3, ABR, ABRAXAS2, ABT1, ABTB1, AC026703, ACAA1, ACAA2, ACACA, ACACB, ACAD10, ACAD8, ACAD9, ACADM, ACADSB, ACADVL,
ACAP2, ACAP3, ACAT1, ACAT2, ACBD3, ACBD4, ACBD5, ACD, ACER3, ACHE, ACIN1, ACLY, ACO1, ACO2, ACOT11, ACOT13, ACOT7, ACOT8, ACOX1, ACOX3, ACP1, ACP2, ACP6, ACR, ACSBG1,
ACSL3, ACSL4, ACSL6, ACSS1, ACSS2, ACTA2, ACTB, ACTC1, ACTN1, ACTN2, ACTN4, ACTR10, ACTR1A, ACTR1B, ACTR2, ACTR3, ACTR3B, ACTR3C, ACTR8, ACVR1, ACVR1B, ACVR1C, ACVR2B, ACY1, ACY3,
ACYP1, ACYP2, ADA, ADA2, ADAM10, ADAM11, ADAM15, ADAM17, ADAM22, ADAM23, ADAM28, ADAM33, ADAM8, ADAM9, ADAMTS1, ADAMTS10, ADAMTS13, ADAMTS18, ADAMTS4, ADAMTS8, ADAP2, ADAR, ADARB1, ADARB2, ADAT1,
ADCK1, ADCK5, ADCY1, ADCY2, ADCY3, ADCY5, ADCY6, ADCY7, ADCY8, ADCY9, ADCYAP1, ADCYAP1R1, ADD1, ADD2, ADD3, ADGRA2, ADGRA3, ADGRB1, ADGRB2, ADGRB3, ADGRE2, ADGRE3, ADGRE5, ADGRF3, ADGRF5,
ADGRL1, ADGRL2, ADGRL3, ADGRV1, ADH6, ADHFE1, ADI1, ADIPOR1, ADIPOR2, ADIRF, ADISSP, ADM, ADNP, ADNP2, ADO, ADORA1, ADORA3, ADPGK, ADPRM, ADRA1A, ADRA2B, ADRB1, ADRB2, ADRM1, ADSL,
ADSS1, ADSS2, AEBP1, AEBP2, AFAP1, AFAP1L2, AFDN, AFF1, AFF3, AFF4, AFG3L2, AFTPH, AGA, AGAP1, AGAP10P, AGAP3, AGAP4, AGBL5, AGFG1, AGFG2, AGK, AGL, AGO1, AGO2, AGO3,
AGO4, AGPAT1, AGPAT3, AGPAT4, AGPAT5, AGPS, AGT, AGTPBP1, AGTRAP, AHCTF1, AHCY, AHI1, AHNAK, AHR, AHSA1, AHSA2P, AIDA, AIF1, AIF1L, AIFM1, AIFM3, AIG1, AIMP1, AIP, AIPL1,
AJAP1, AJUBA, AK1, AK2, AK3, AK4, AK5, AK9, AKAP1, AKAP10, AKAP11, AKAP12, AKAP13, AKAP3, AKAP6, AKAP8, AKAP9, AKIRIN1, AKIRIN2, AKNA, AKR1A1, AKR1B1, AKR1C1, AKR1C2, AKT1,
AKT2, AKT3, AKTIP, ALAD, ALAS1, ALCAM, ALDH18A1, ALDH1A1, ALDH1B1, ALDH1L1, ALDH2, ALDH3A2, ALDH3B2, ALDH4A1, ALDH5A1, ALDH6A1, ALDH7A1, ALDH9A1, ALDOA, ALDOC, ALG1, ALG13, ALG2, ALG3, ALG8,
ALG9, ALKBH3, ALKBH5, ALKBH6, ALKBH7, ALMS1, ALOX12, ALOX5, ALOX5AP, ALPL, ALS2, ALYREF, AMACR, AMBRA1, AMD1, AMDHD2, AMER2, AMFR, AMIGO1, AMN, AMN1, AMOT, AMOTL1, AMOTL2, AMPD2,
AMPD3, AMPH, AMT, AMY2B, AMZ1, AMZ2, ANAPC1, ANAPC11, ANAPC13, ANAPC16, ANAPC2, ANAPC4, ANAPC5, ANGEL2, ANGPT2, ANGPTL2, ANGPTL4, ANK1, ANK2, ANK3, ANKDD1A, ANKH, ANKIB1, ANKK1, ANKLE2,
ANKMY1, ANKMY2, ANKRD10, ANKRD12, ANKRD13A, ANKRD13B, ANKRD13C, ANKRD17, ANKRD18A, ANKRD23, ANKRD24, ANKRD26, ANKRD27, ANKRD30B, ANKRD36, ANKRD36C, ANKRD37, ANKRD39, ANKRD40, ANKRD42, ANKRD44, ANKRD46, ANKRD52, ANKRD53, ANKRD54,
ANKRD6, ANKRD9, ANKS1A, ANKS1B, ANKS6, ANKZF1, ANLN, ANO10, ANO3, ANO4, ANO8, ANOS1, ANP32A, ANP32B, ANP32E, ANTKMT, ANTXR1, ANXA1, ANXA11, ANXA2, ANXA4, ANXA5, ANXA6, ANXA7, AOC3,
AOPEP, AP1AR, AP1B1, AP1G1, AP1M1, AP1S1, AP1S2, AP2A1, AP2A2, AP2B1, AP2M1, AP2S1, AP3B1, AP3B2, AP3D1, AP3M1, AP3M2, AP3S1, AP3S2, AP4B1, AP4M1, AP5M1, AP5S1, APBA1, APBA2,
APBB1, APBB1IP, APBB2, APC, APC2, APCDD1, APEH, APEX1, APEX2, APH1A, APH1B, API5, APIP, APLF, APLN, APLNR, APLP1, APLP2, APMAP, APOC1, APOC2, APOE, APOL2, APOL6, APOO,
APP, APPBP2, APPL1, APPL2, APRT, APTX, AQP12A, AQP12B, AQP3, AQP4, AQR, AR, ARAF, ARAP1, ARAP2, ARCN1, AREL1, ARF1, ARF3, ARF4, ARF5, ARF6, ARFGAP1, ARFGAP2, ARFGAP3,
ARFGEF1, ARFGEF2, ARFGEF3, ARFIP1, ARFIP2, ARFRP1, ARG2, ARGLU1, ARHGAP1, ARHGAP12, ARHGAP17, ARHGAP19, ARHGAP20, ARHGAP21, ARHGAP22, ARHGAP23, ARHGAP28, ARHGAP30, ARHGAP31, ARHGAP32, ARHGAP33, ARHGAP35, ARHGAP4, ARHGAP44, ARHGAP45,
ARHGAP5, ARHGDIA, ARHGDIB, ARHGDIG, ARHGEF1, ARHGEF10, ARHGEF10L, ARHGEF11, ARHGEF12, ARHGEF16, ARHGEF17, ARHGEF18, ARHGEF2, ARHGEF26, ARHGEF3, ARHGEF4, ARHGEF40, ARHGEF5, ARHGEF6, ARHGEF7, ARHGEF9, ARID1A, ARID4A, ARID5A, ARID5B,
ARIH1, ARIH2, ARL1, ARL10, ARL13B, ARL14EP, ARL17B, ARL2BP, ARL3, ARL4C, ARL4D, ARL5B, ARL6IP1, ARL6IP4, ARL6IP5, ARL6IP6, ARL8A, ARL8B, ARLN, ARMC1, ARMC10, ARMC2, ARMC6, ARMC7, ARMC8,
ARMC9, ARMCX1, ARMCX2, ARMCX3, ARMCX6, ARMH3, ARNT, ARNT2, ARPC1A, ARPC2, ARPC3, ARPC5, ARPC5L, ARPP21, ARRB1, ARRB2, ARRDC1, ARRDC1-AS1, ARRDC2, ARRDC3, ARRDC4, ARSA, ART3, ART5, ARTN,
ARV1, ARVCF, ARX, ASAH1, ASAP1, ASAP2, ASAP3, ASB1, ASB13, ASB3, ASB6, ASB8, ASCC1, ASCC2, ASCC3, ASCL1, ASF1A, ASH1L, ASH2L, ASIC1, ASIC3, ASIC4, ASL, ASMTL, ASNS,
ASNSD1, ASPA, ASPH, ASPHD1, ASPHD2, ASPRV1, ASRGL1, ASS1, ASTE1, ASTN1, ASTN2, ASXL1, ASXL2, ASXL3, ATAD1, ATAD3B, ATAD3C, ATAT1, ATCAY, ATE1, ATF1, ATF2, ATF3, ATF4, ATF5,
ATF6, ATF7, ATF7IP, ATF7IP2, ATG101, ATG12, ATG14, ATG16L1, ATG16L2, ATG2A, ATG2B, ATG3, ATG4A, ATG4B, ATG4D, ATG7, ATG9A, ATIC, ATL1, ATL2, ATL3, ATM, ATN1, ATOH7, ATOSA,
ATOSB, ATOX1, ATP10A, ATP10B, ATP11A, ATP11B, ATP13A4, ATP1A1, ATP1A2, ATP1A3, ATP1B1, ATP1B2, ATP1B3, ATP2A1, ATP2A2, ATP2B1, ATP2B2, ATP2B3, ATP2B4, ATP2C1, ATP4A, ATP5F1A, ATP5F1B, ATP5F1C, ATP5F1D,
ATP5F1E, ATP5IF1, ATP5MC1, ATP5MC2, ATP5MC3, ATP5MG, ATP5MJ, ATP5MK, ATP5PB, ATP5PD, ATP5PF, ATP5PO, ATP6AP1, ATP6AP2, ATP6V0A1, ATP6V0B, ATP6V0C, ATP6V0D1, ATP6V0E1, ATP6V0E2, ATP6V1A, ATP6V1B2, ATP6V1C1, ATP6V1C2, ATP6V1D,
ATP6V1E1, ATP6V1F, ATP6V1G1, ATP6V1G2, ATP6V1H, ATP8A1, ATP8A2, ATP8B2, ATP9A, ATP9B, ATPAF1, ATPAF2, ATR, ATRAID, ATRN, ATRNL1, ATRX, ATXN1, ATXN2L, ATXN3, ATXN7, ATXN7L2, ATXN7L3, AUH, AUP1,
AURKAIP1, AURKC, AUTS2, AVL9, AVP, AVPI1, AVPR2, AXIN2, AXL, AZGP1, AZI2, AZIN1, B2M, B3GALNT1, B3GALT2, B3GALT6, B3GAT1, B3GAT2, B3GAT3, B3GNT4, B3GNT5, B3GNT6, B3GNT7, B4GALNT1, B4GALNT2,
B4GALT2, B4GALT3, B4GALT5, B4GALT6, B9D1, BAALC, BABAM1, BABAM2, BACE1, BACH1, BAD, BAG1, BAG3, BAG4, BAG5, BAHD1, BAIAP2, BAIAP2L1, BAIAP2L2, BAIAP3, BAK1, BANF1, BANP, BAP1, BARHL1,
BARHL2, BASP1, BAX, BAZ1A, BAZ1B, BAZ2A, BAZ2B, BBC3, BBOF1, BBS1, BBS10, BBS2, BBS4, BBS5, BBS7, BBS9, BBX, BCAM, BCAN, BCAR1, BCAS1, BCAS2, BCAS3, BCAT2, BCCIP,
BCDIN3D, BCKDHA, BCKDHB, BCKDK, BCL11A, BCL2L1, BCL2L13, BCL2L2, BCL6, BCL7A, BCL7B, BCL7C, BCL9L, BCLAF1, BCOR, BCORL1, BCR, BCS1L, BDH1, BDH2, BDP1, BECN1, BEGAIN, BEND2, BEND5,
BEND6, BEST1, BET1L, BEX1, BEX2, BEX3, BEX4, BFAR, BGLAP, BGN, BHLHE23, BHLHE40, BHLHE41, BICD1, BICD2, BICRA, BICRAL, BID, BIN1, BIN2, BIRC2, BIRC5, BIRC6, BIVM, BKGD,
BLCAP, BLMH, BLNK, BLOC1S1, BLOC1S2, BLOC1S6, BLTP1, BLTP2, BLTP3A, BLTP3B, BLVRA, BLZF1, BMAL1, BMERB1, BMI1, BMP1, BMP2K, BMP7, BMP8B, BMPR1A, BMPR2, BMS1, BNIP2, BNIP3L, BOC,
BOD1L1, BOK, BORCS5, BORCS6, BPGM, BPNT1, BPNT2, BPTF, BRAF, BRAT1, BRD1, BRD10, BRD2, BRD3, BRD4, BRD7, BRD8, BRD9, BRF1, BRI3, BRI3BP, BRICD5, BRINP1, BRINP2, BRMS1,
BROX, BRPF1, BRPF3, BRSK1, BRSK2, BRWD1, BRWD3, BSCL2, BSDC1, BSG, BSN, BTAF1, BTBD1, BTBD10, BTBD2, BTBD3, BTBD6, BTBD7, BTBD8, BTD, BTF3, BTF3L4, BTG1, BTG2, BTG3,
BTN2A1, BTN2A2, BTN3A1, BTN3A2, BTN3A3, BTNL9, BUB3, BUD13, BUD23, BYSL, BZW1, C10orf88, C10orf90, C10orf95, C11orf24, C11orf58, C11orf65, C11orf68, C11orf71, C12orf43, C12orf57, C12orf76, C14orf119, C14orf132, C16orf89,
C17orf58, C18ORF21, C18orf32, C19orf33, C19orf44, C19orf47, C1D, C1GALT1, C1orf115, C1orf162, C1orf167, C1orf198, C1orf216, C1orf35, C1orf50, C1orf52, C1orf56, C1QA, C1QB, C1QBP, C1QC, C1QTNF4, C20orf96, C21orf91, C22orf15,
C22orf23, C22orf39, C22orf46P, C2CD2, C2CD2L, C2CD3, C2CD5, C2orf15, C2orf42, C3, C3AR1, C3orf18, C3orf38, C4B, C4BPA, C5AR2, C5orf15, C5orf22, C5orf24, C5orf34, C6orf136, C6orf62, C6orf89, C7orf25, C8orf44,
C8orf58, C9orf78, CA1, CA11, CA14, CA2, CA3, CA4, CA5B, CAAP1, CABLES1, CABLES2, CABP1, CABP2, CABP7, CABYR, CACFD1, CACHD1, CACNA1A, CACNA1C, CACNA1D, CACNA1E, CACNA1G, CACNA1I, CACNA2D1,
CACNB1, CACNB2, CACNB3, CACNB4, CACNG3, CACNG7, CACTIN, CACUL1, CACYBP, CAD, CADM1, CADM2, CADM3, CADM4, CADPS, CAGE1, CALB1, CALB2, CALCOCO1, CALCOCO2, CALD1, CALM2, CALR, CALU, CAMK1,
CAMK1G, CAMK2A, CAMK2D, CAMK2G, CAMK2N1, CAMK2N2, CAMK4, CAMKK1, CAMKK2, CAMKV, CAMLG, CAMSAP2, CAMSAP3, CAMTA1, CAMTA2, CAND1, CAND2, CANX, CAP1, CAP2, CAPG, CAPN1, CAPN10, CAPN2, CAPN5,
CAPN7, CAPNS1, CAPRIN1, CAPRIN2, CAPS, CAPZA1, CAPZA2, CAPZB, CARD19, CARF, CARHSP1, CARM1, CARMIL1, CARNMT1, CARNS1, CARS1, CARS2, CARTPT, CASD1, CASK, CASKIN2, CASP2, CASP3, CASP9, CASQ1,
CAST, CASTOR1, CASTOR3P, CAT, CAVIN1, CBARP, CBFA2T2, CBFA2T3, CBFB, CBL, CBLL1, CBLN1, CBLN2, CBLN4, CBR1, CBR4, CBS, CBX1, CBX3, CBX4, CBX5, CBX6, CBX7, CBY1, CC2D1A,
CC2D1B, CC2D2A, CCAR1, CCAR2, CCDC106, CCDC107, CCDC112, CCDC12, CCDC120, CCDC124, CCDC125, CCDC134, CCDC136, CCDC14, CCDC146, CCDC149, CCDC167, CCDC174, CCDC180, CCDC183, CCDC184, CCDC186, CCDC24, CCDC25, CCDC28A,
CCDC30, CCDC32, CCDC34, CCDC43, CCDC47, CCDC50, CCDC59, CCDC7, CCDC71, CCDC74B, CCDC77, CCDC78, CCDC82, CCDC86, CCDC88A, CCDC88B, CCDC9, CCDC90B, CCDC91, CCDC92, CCDC93, CCDC97, CCL2, CCL4, CCM2,
CCN1, CCN2, CCN3, CCN4, CCNB1IP1, CCND1, CCND2, CCND3, CCNDBP1, CCNE1, CCNG1, CCNG2, CCNH, CCNI, CCNK, CCNL1, CCNL2, CCNT1, CCNY, CCNYL1, CCPG1, CCR10, CCS, CCSAP, CCSER1,
CCSER2, CCT2, CCT3, CCT4, CCT5, CCT6A, CCT7, CCT8, CCZ1, CD14, CD151, CD163L1, CD164, CD22, CD248, CD27, CD276, CD2BP2, CD320, CD34, CD37, CD38, CD4, CD44, CD47,
CD53, CD58, CD59, CD63, CD68, CD74, CD79B, CD81, CD82, CD83, CD84, CD9, CD96, CD99, CD99L2, CDAN1, CDC123, CDC14B, CDC16, CDC23, CDC25B, CDC26, CDC27, CDC34, CDC37,
CDC40, CDC42, CDC42BPA, CDC42BPB, CDC42EP1, CDC42EP2, CDC42EP4, CDC42SE1, CDC42SE2, CDC50A, CDC5L, CDC73, CDCA3, CDH1, CDH10, CDH11, CDH13, CDH19, CDH2, CDH20, CDH5, CDH8, CDH9, CDHR5, CDIN1,
CDIP1, CDK10, CDK11A, CDK13, CDK16, CDK17, CDK18, CDK20, CDK4, CDK5, CDK5R1, CDK5R2, CDK5RAP1, CDK5RAP2, CDK5RAP3, CDK8, CDK9, CDKL2, CDKL5, CDKN1A, CDKN1B, CDKN1C, CDKN2AIP, CDKN2D, CDO1,
CDR2, CDR2L, CDRT4, CDS2, CDV3, CDYL, CEACAM1, CEACAM4, CEACAM8, CEBPB, CEBPD, CECR2, CEL, CELF1, CELF2, CELF3, CELF4, CELF5, CELF6, CELSR2, CELSR3, CEMIP, CENATAC, CENPA, CENPB,
CENPC, CENPL, CENPN, CENPT, CENPV, CEP120, CEP126, CEP15, CEP164, CEP170, CEP170B, CEP192, CEP20, CEP350, CEP41, CEP43, CEP57, CEP57L1, CEP68, CEP70, CEP78, CEP85, CEP97, CEPT1, CERCAM,
CERK, CERS1, CERS2, CERS4, CERS5, CERT1, CES2, CES4A, CETN2, CFAP100, CFAP161, CFAP20, CFAP251, CFAP263, CFAP298, CFAP36, CFAP410, CFAP53, CFAP54, CFAP68, CFAP97, CFC1, CFD, CFDP1, CFL1,
CFL2, CFLAR, CGNL1, CGREF1, CH25H, CHAF1A, CHAMP1, CHCHD2, CHCHD3, CHCHD4, CHCHD5, CHCHD7, CHD1, CHD2, CHD3, CHD4, CHD5, CHD8, CHD9, CHDH, CHERP, CHFR, CHGA, CHGB, CHI3L1,
CHID1, CHL1, CHLSN, CHML, CHMP2B, CHMP3, CHMP4A, CHMP4B, CHMP5, CHMP7, CHN1, CHN2, CHORDC1, CHPF, CHPF2, CHPT1, CHRAC1, CHRD, CHRM1, CHRM3, CHRNA2, CHRNA4, CHRNB2, CHST1, CHST10,
CHST12, CHST14, CHST15, CHST2, CHST3, CHST4, CHST5, CHST6, CHST7, CHTF8, CHTOP, CHUK, CHURC1-FNTB, CIAO3, CIAPIN1, CIART, CIB1, CIBAR1, CIC, CIDEB, CIITA, CILK1, CIMAP1D, CIMAP3, CIMIP4,
CINP, CIPC, CIRBP, CIRSR, CISD2, CIT, CITED2, CIZ1, CKAP2, CKAP4, CKB, CKLF, CKM, CKMT1B, CKMT2, CKS1B, CLASP1, CLASP2, CLASRP, CLCA4, CLCC1, CLCN2, CLCN3, CLCN4, CLCN5,
CLCN6, CLCN7, CLDN10, CLDN11, CLDN12, CLDN14, CLDN20, CLDN5, CLDND1, CLDND2, CLEC11A, CLEC16A, CLEC18A, CLEC4F, CLHC1, CLIC1, CLIC2, CLIC4, CLINT1, CLIP1, CLIP2, CLIP3, CLIP4, CLK1, CLK2,
CLK3, CLK4, CLMN, CLMP, CLN3, CLN6, CLN8, CLNS1A, CLOCK, CLPP, CLPTM1, CLPTM1L, CLPX, CLSTN1, CLSTN2, CLSTN3, CLTA, CLTB, CLTC, CLU, CMAS, CMBL, CMC2, CMIP, CMKLR1,
CMPK1, CMTM1, CMTM3, CMTM4, CMTM5, CMTR1, CNBP, CNIH1, CNIH2, CNKSR2, CNKSR3, CNN2, CNN3, CNNM1, CNNM2, CNNM3, CNOT1, CNOT10, CNOT11, CNOT12, CNOT2, CNOT3, CNOT4, CNOT6L, CNOT7,
CNOT8, CNOT9, CNPPD1, CNPY2, CNPY3, CNPY4, CNRIP1, CNTFR, CNTN1, CNTN2, CNTNAP1, CNTNAP2, CNTROB, COA3, COA4, COA5, COA7, COBL, COG1, COG2, COG3, COG4, COG5, COG6, COG7,
COG8, COIL, COL10A1, COL18A1, COL1A1, COL1A2, COL4A5, COL6A2, COL6A5, COL7A1, COL9A2, COL9A3, COLEC12, COLGALT1, COLGALT2, COMMD1, COMMD2, COMMD3, COMMD4, COMMD7, COMMD9, COMT, COPA, COPB1, COPE,
COPG2, COPRS, COPS2, COPS3, COPS4, COPS5, COPS6, COPS7A, COPS7B, COPS8, COPS9, COPZ1, COPZ2, COQ10A, COQ2, COQ4, COQ7, COQ8A, COQ8B, COQ9, CORO1B, CORO1C, CORO2B, CORO6, CORT,
COTL1, COX11, COX16, COX19, COX4I1, COX5A, COX5B, COX6A1, COX6A2, COX6B1, COX6C, COX7A1, COX7A2, COX7A2L, COX7B, COX7C, COX8A, CP, CPA1, CPAMD8, CPD, CPE, CPEB1, CPEB2, CPEB3,
CPEB4, CPLANE1, CPLX2, CPM, CPNE1, CPNE2, CPNE3, CPNE5, CPNE6, CPNE7, CPNE9, CPO, CPPED1, CPSF2, CPSF3, CPSF4, CPSF6, CPSF7, CPT1A, CPT1B, CPT1C, CPT2, CRABP1, CRABP2, CRAMP1,
CRAT, CRB2, CRBN, CREB1, CREB3, CREB3L2, CREB5, CREBBP, CREBL2, CREBRF, CREG1, CREG2, CRELD1, CRHBP, CRIM1, CRIP2, CRIPAK, CRIPT, CRK, CRKL, CRLF1, CRLF3, CRLS1, CRMP1, CRNKL1,
CROT, CRTAC1, CRTAP, CRTC1, CRTC2, CRTC3, CRY1, CRY2, CRYAB, CRYBA2, CRYBB2, CRYBG1, CRYBG3, CRYL1, CRYM, CRYZ, CS, CSAD, CSE1L, CSF1R, CSF3, CSF3R, CSGALNACT2, CSK, CSMD1,
CSNK1A1, CSNK1D, CSNK1E, CSNK1G2, CSNK1G3, CSNK2A1, CSNK2A2, CSPG4, CSPG5, CSRNP1, CSRNP2, CSRP1, CST3, CSTB, CSTF1, CSTF2, CSTF2T, CSTF3, CSTPP1, CTBP1, CTBP2, CTC1, CTCF, CTDNEP1, CTDP1,
CTDSPL, CTDSPL2, CTH, CTHRC1, CTNNA1, CTNNA2, CTNNA3, CTNNB1, CTNNBIP1, CTNND1, CTNND2, CTNS, CTPS1, CTR9, CTRC, CTSA, CTSB, CTSD, CTSF, CTSH, CTSK, CTSL, CTSS, CTSZ, CTTN,
CTTNBP2, CTTNBP2NL, CUEDC2, CUL1, CUL2, CUL3, CUL4A, CUL4B, CUL5, CUL9, CUTA, CUTC, CUX1, CWC22, CWC25, CWC27, CWF19L1, CWF19L2, CX3CL1, CX3CR1, CXADR, CXCL1, CXCL12, CXCL14, CXCL16,
CXCL2, CXCL3, CXCR4, CXXC5, CYB561, CYB561A3, CYB5A, CYB5D1, CYB5D2, CYB5R1, CYB5R2, CYB5R4, CYBA, CYBB, CYBRD1, CYC1, CYCS, CYFIP1, CYFIP2, CYLD, CYP20A1, CYP27A1, CYP2A7, CYP2D6, CYP2E1,
CYP2J2, CYP2S1, CYP2U1, CYP46A1, CYP4F11, CYP4F3, CYP4Z1, CYP51A1, CYP7B1, CYREN, CYRIA, CYRIB, CYSLTR1, CYSTM1, CYTH1, CYTH2, CYTH3, CYTH4, CZIB, D2HGDH, DAAM1, DAAM2, DAB2, DAB2IP, DACT3,
DAD1, DAG1, DAGLA, DAGLB, DALRD3, DAO, DAP, DAP3, DAPK3, DARS1, DARS2, DAXX, DAZAP1, DAZL, DBF4B, DBI, DBN1, DBNDD1, DBNDD2, DBNL, DBP, DBR1, DBT, DCAF1, DCAF10,
DCAF11, DCAF12, DCAF15, DCAF16, DCAF5, DCAF6, DCAF8, DCAKD, DCBLD2, DCHS1, DCK, DCLK1, DCLRE1B, DCN, DCP1B, DCP2, DCTD, DCTN1, DCTN2, DCTN3, DCTN4, DCTN5, DCTN6, DCTPP1, DCUN1D1,
DCUN1D2, DCUN1D4, DCUN1D5, DCXR, DDA1, DDAH1, DDAH2, DDB1, DDB2, DDHD1, DDHD2, DDI2, DDIT3, DDIT4, DDIT4L, DDN, DDOST, DDR1, DDR2, DDRGK1, DDT, DDX1, DDX10, DDX17, DDX18,
DDX19B, DDX21, DDX23, DDX24, DDX25, DDX27, DDX39A, DDX3X, DDX3Y, DDX41, DDX42, DDX46, DDX47, DDX49, DDX5, DDX50, DDX52, DDX54, DDX56, DDX6, DECR2, DEDD, DEDD2, DEF6, DEF8,
DEFB103B, DEFB104B, DEFB125, DEGS1, DEK, DENND1B, DENND2A, DENND2B, DENND3, DENND4A, DENND4B, DENND4C, DENND5A, DENND5B, DENND6A, DENR, DEPP1, DEPTOR, DERL1, DERL2, DES, DET1, DFFA, DFFB, DGCR2,
DGCR6, DGCR8, DGKA, DGKB, DGKD, DGKE, DGKG, DGKI, DGKQ, DGKZ, DGLUCY, DGUOK, DHCR24, DHCR7, DHDDS, DHFR, DHFR2, DHH, DHPS, DHRS1, DHRS11, DHRS12, DHRS13, DHRS2, DHRS4,
DHRS7, DHTKD1, DHX15, DHX16, DHX29, DHX30, DHX33, DHX34, DHX35, DHX36, DHX38, DHX40, DHX57, DHX8, DHX9, DIAPH1, DICER1, DIDO1, DIMT1, DIP2B, DIP2C-AS1, DIPK2A, DIPK2B, DIRAS1, DIRAS2,
DIS3L, DIS3L2, DISP2, DKC1, DKK3, DLC1, DLD, DLG1, DLG2, DLG3, DLG4, DLG5, DLGAP1, DLGAP2, DLGAP5, DLK2, DLL1, DLL3, DLST, DLX1, DLX6, DMAC1, DMAC2, DMAC2L, DMAP1,
DMD, DMPK, DMRTA2, DMTN, DMWD, DMXL2, DNAAF1, DNAAF11, DNAAF2, DNAAF5, DNAAF9, DNAH1, DNAI4, DNAJA1, DNAJA2, DNAJA3, DNAJA4, DNAJB1, DNAJB11, DNAJB12, DNAJB2, DNAJB4, DNAJB5, DNAJB6, DNAJB9,
DNAJC10, DNAJC11, DNAJC15, DNAJC16, DNAJC17, DNAJC18, DNAJC2, DNAJC21, DNAJC27, DNAJC3, DNAJC30, DNAJC5, DNAJC6, DNAJC7, DNAJC8, DNAJC9, DNAL4, DNALI1, DNASE1, DNASE1L1, DNASE1L2, DNASE2, DNHD1, DNM1, DNM1L,
DNM3, DNMT1, DNMT3A, DNPEP, DNPH1, DNTTIP1, DNTTIP2, DOC2B, DOCK1, DOCK3, DOCK7, DOHH, DOK1, DOLPP1, DONSON, DPAGT1, DPF1, DPF2, DPH1, DPH6, DPH7, DPM1, DPM2, DPM3, DPP10,
DPP6, DPP7, DPP8, DPP9, DPY19L1, DPYSL2, DPYSL3, DPYSL4, DPYSL5, DR1, DRAM2, DRAXIN, DRC11, DRC3, DRC4, DRD1, DRD4, DRD5, DRG1, DRG2, DROSHA, DSC2, DSCAM, DSCAML1, DSEL,
DST, DSTN, DSTYK, DTD2, DTL, DTNA, DTNB, DTNBP1, DTWD2, DTX1, DTX2, DTX3, DTX4, DTYMK, DUS1L, DUS3L, DUSP1, DUSP10, DUSP11, DUSP12, DUSP14, DUSP15, DUSP16, DUSP22, DUSP23,
DUSP26, DUSP3, DUSP5, DUSP6, DUSP7, DUSP9, DUT, DVL1, DVL2, DVL3, DXO, DYM, DYNC1H1, DYNC1I1, DYNC1I2, DYNC1LI2, DYNC2H1, DYNC2I1, DYNC2I2, DYNC2LI1, DYNLL1, DYNLL2, DYNLRB1, DYNLT2B, DYNLT3,
DYRK1A, DYRK1B, DYRK2, DYRK4, DYSF, DZIP1, DZIP3, E2F1, E2F4, E4F1, E7EQU4, E9PAM4, EAF1, EAPP, EARS2, EBAG9, EBF4, EBNA1BP2, EBP, ECD, ECE1, ECE2, ECEL1, ECH1, ECHDC1,
ECHDC2, ECHS1, ECI2, ECM1, ECPAS, ECRG4, ECSIT, EDC3, EDC4, EDEM3, EDF1, EDIL3, EDN3, EDNRB, EDRF1, EEA1, EED, EEF1A1, EEF1A2, EEF1AKMT1, EEF1B2, EEF1D, EEF2, EEF2KMT, EEFSEC,
EEIG1, EEIG2, EEPD1, EFCAB13, EFCAB14, EFCAB6, EFEMP1, EFEMP2, EFHC1, EFNA1, EFNA2, EFNB2, EFNB3, EFR3B, EFS, EFTUD2, EGFL7, EGFL8, EGFR, EGLN1, EGLN3, EGR1, EGR3, EGR4, EHBP1,
EHD1, EHD2, EHD3, EHMT2, EI24, EID2, EIF2A, EIF2AK2, EIF2AK4, EIF2B1, EIF2B2, EIF2B4, EIF2D, EIF2S1, EIF2S2, EIF2S3, EIF3A, EIF3B, EIF3C, EIF3D, EIF3E, EIF3F, EIF3G, EIF3H, EIF3J,
EIF3L, EIF3M, EIF4A1, EIF4A2, EIF4A3, EIF4B, EIF4E, EIF4E2, EIF4E3, EIF4EBP2, EIF4EBP3, EIF4ENIF1, EIF4G1, EIF4G2, EIF4G3, EIF4H, EIF5, EIF5A, EIF5B, EIF6, ELAC1, ELAC2, ELAPOR1, ELAPOR2, ELAVL1,
ELAVL2, ELAVL4, ELF1, ELF2, ELF4, ELFN2, ELK1, ELK4, ELL2, ELMO1, ELMO2, ELMOD1, ELMOD3, ELN, ELOA, ELOB, ELOC, ELOVL1, ELOVL2, ELOVL4, ELOVL5, ELOVL7, ELP1, ELP2, ELP3,
ELP5, EMC1, EMC10, EMC3, EMC4, EMC6, EMC7, EMC9, EMD, EME2, EMID1, EMILIN1, EMILIN2, EML1, EML2, EML3, EML4, EMP3, EMSY, EMX2, ENAH, ENC1, ENDOD1, ENDOG, ENG,
ENGASE, ENHO, ENKUR, ENO1, ENO2, ENO3, ENOPH1, ENOSF1, ENOX1, ENPP2, ENPP4, ENPP5, ENPP6, ENSA, ENTHD1, ENTPD2, ENTPD3, ENTPD4, ENTPD5, ENTPD6, ENTPD7, ENTR1, ENTREP3, ENY2, EOLA1,
EP300, EP400, EPAS1, EPB41, EPB41L1, EPB41L2, EPB41L3, EPB41L4B, EPB41L5, EPC1, EPC2, EPCIP, EPG5, EPHA2, EPHA5, EPHB2, EPHB6, EPHX1, EPM2A, EPN1, EPN2, EPO, EPRS1, EPS15, EPS15L1,
EPS8, ERAL1, ERBB3, ERBB4, ERBIN, ERC1, ERC2, ERCC1, ERCC2, ERCC3, ERCC5, ERCC6L2, ERF, ERG28, ERGIC1, ERGIC2, ERH, ERI3, ERICH1, ERLEC1, ERLIN1, ERLIN2, ERMAP, ERMARD, ERMN,
ERMP1, ERP44, ESAM, ESCO1, ESD, ESF1, ESPN, ESS2, ESYT1, ESYT2, ETF1, ETFA, ETFB, ETFDH, ETNK1, ETNPPL, ETS2, ETV5, EVA1C, EVC, EVI2A, EVI2B, EVI5, EVI5L, EVL,
EWSR1, EXD2, EXOC5, EXOC8, EXOG, EXOSC10, EXOSC6, EXOSC9, EXT2, EXTL1, EXTL3, EYA1, EYA3, EZH1, EZR, F3, F8A2, FA2H, FAABTP, FAAH, FAAP20, FABP3, FABP5, FABP7, FADS1,
FADS2, FADS3, FAF1, FAF2, FAHD1, FAHD2A, FAHD2B, FAIM2, FAM107B, FAM114A1, FAM114A2, FAM117B, FAM120A, FAM120B, FAM120C, FAM124A, FAM131A, FAM131B, FAM135A, FAM135B, FAM13A, FAM13B, FAM13C, FAM149A, FAM149B1,
FAM153A, FAM156A, FAM161B, FAM162A, FAM167A, FAM168A, FAM169A, FAM171A1, FAM171A2, FAM171B, FAM174A, FAM174B, FAM174C, FAM177A1, FAM178B, FAM184B, FAM193A, FAM193B, FAM199X, FAM204A, FAM20B, FAM20C, FAM216A, FAM217B, FAM218A,
FAM219A, FAM219B, FAM21D, FAM220A, FAM222A, FAM222B, FAM227A, FAM234A, FAM234B, FAM241B, FAM32A, FAM3B, FAM3C, FAM50B, FAM53C, FAM76A, FAM81A, FAM86B1, FAM86C1P, FAM89B, FAM8A1, FAM90A1, FAM91A1, FAN1, FANCF,
FANCL, FAR1, FAR2, FARP1, FARP2, FARSA, FARSB, FASN, FASTKD4, FAT3, FATE1, FAXC, FAXDC2, FBH1, FBL, FBLIM1, FBLN1, FBLN2, FBLN7, FBN1, FBP1, FBRS, FBRSL1, FBXL12, FBXL14,
FBXL15, FBXL16, FBXL18, FBXL19, FBXL2, FBXL20, FBXL3, FBXL4, FBXL5, FBXL7, FBXL8, FBXO11, FBXO2, FBXO21, FBXO25, FBXO27, FBXO28, FBXO3, FBXO30, FBXO31, FBXO32, FBXO34, FBXO41, FBXO42, FBXO6,
FBXO7, FBXO8, FBXO9, FBXW11, FBXW2, FBXW4, FBXW5, FBXW7, FBXW8, FCER1G, FCF1, FCGR2A, FCGR2B, FCGR3A, FCGRT, FCHO1, FCHO2, FCHSD2, FCMR, FCN1, FCRLB, FDFT1, FDPS, FDX1, FECH,
FEM1A, FEM1B, FEM1C, FEN1, FER, FERMT2, FERMT3, FERRY3, FEZ1, FEZ2, FEZF2, FGD1, FGD2, FGD4, FGF1, FGF12, FGF13, FGF17, FGF2, FGF8, FGFR1OP2, FGFR2, FGFR3, FGFRL1, FGL2,
FH, FHIP1B, FHIP2A, FHIP2B, FHL1, FHOD3, FIBIN, FIBP, FICD, FIGN, FIP1L1, FIS1, FKBP10, FKBP15, FKBP1B, FKBP3, FKBP4, FKBP5, FKBP8, FKBP9, FKRP, FKSG49, FLAD1, FLCN, FLG,
FLII, FLJ22184, FLNA, FLNB, FLNC, FLOT1, FLOT2, FLRT1, FLRT2, FLT1, FLT3, FLVCR2, FLYWCH1, FMC1, FMN2, FMNL1, FMNL2, FMNL3, FMR1, FN1, FN3K, FNBP1, FNBP1L, FNBP4, FNDC4,
FNDC5, FNIP1, FNIP2, FNTA, FOCAD, FOLH1, FOLR1, FOS, FOSB, FOSL2, FOXC1, FOXC2, FOXE3, FOXG1, FOXK2, FOXL1, FOXN2, FOXN3, FOXO1, FOXO4, FOXP1, FOXP3, FOXP4, FOXRED1, FOXRED2,
FPGS, FPR1, FRA10AC1, FRAT2, FRG1, FRMD5, FRMD8, FRMPD2, FRRS1L, FRS2, FRS3, FRYL, FRZB, FSCN1, FSD1, FSD1L, FSTL1, FSTL3, FTCD, FTH1, FTL, FTSJ1, FTSJ3, FUBP1, FUBP3,
FUCA2, FUNDC1, FURIN, FUS, FUT1, FUT2, FUT8, FUT9, FUZ, FXN, FXR1, FXR2, FXYD1, FXYD4, FXYD5, FXYD7, FYCO1, FYN, FYRD1, FYTTD1, FZD3, FZD4, FZD5, FZD7, FZD8,
FZR1, G0S2, G2E3, G6PC3, G6PD, GAA, GAB1, GAB2, GABARAPL2, GABARAPL3, GABBR1, GABBR2, GABPA, GABPB2, GABRA1, GABRA2, GABRA4, GABRA5, GABRA6, GABRB1, GABRB2, GABRB3, GABRG1, GABRG2, GAD1,
GAD2, GADD45A, GADD45B, GADD45G, GADD45GIP1, GAK, GALC, GALK2, GALNS, GALNT1, GALNT10, GALNT11, GALNT15, GALNT16, GALNT2, GALNT6, GALNT7, GALNT9, GALT, GAMT, GAN, GANAB, GAP43, GAPDH, GAPVD1,
GAREM1, GAREM2, GARIN1A, GARIN1B, GARIN2, GARNL3, GARS1, GART, GAS1, GAS2L1, GAS2L2, GAS7, GASK1B, GATA1, GATA2, GATA3, GATA4, GATA6, GATAD1, GATAD2B, GATD1, GATD3, GATM, GBA1, GBA2,
GBF1, GBP3, GBX1, GBX2, GCAT, GCC1, GCDH, GCLC, GCN1, GCOM1, GCSH, GDA, GDAP1, GDAP1L1, GDAP2, GDE1, GDF10, GDF11, GDI1, GDI2, GDNF, GDPD1, GDPD2, GDPD5, GEM,
GEMIN2, GEMIN5, GEMIN6, GEMIN7, GEMIN8, GET1, GET3, GET4, GFAP, GFOD1, GFPT2, GFRA2, GFRA4, GFUS, GGA1, GGA2, GGA3, GGCX, GGNBP2, GGPS1, GGT5, GGT6, GGT7, GHDC, GHITM,
GID4, GID8, GIGYF1, GIGYF2, GIMAP4, GIMAP5, GIMAP6, GIMAP7, GINM1, GIPC1, GIPC3, GIT1, GIT2, GJA1, GJB1, GJB6, GJC1, GJC2, GK, GKAP1, GLB1, GLB1L2, GLCCI1, GLCE, GLDN,
GLE1, GLG1, GLI3, GLIPR1, GLIPR1L1, GLIPR2, GLIS2, GLMP, GLO1, GLOD4, GLRB, GLRX, GLRX2, GLRX3, GLRX5, GLS, GLS2, GLT8D1, GLT8D2, GLTP, GLUD1, GLUD2, GLUL, GLYR1, GM2A,
GMCL1, GMEB1, GMFB, GMIP, GMPPA, GMPR, GMPR2, GMPS, GNA11, GNA12, GNA13, GNAI1, GNAI2, GNAI3, GNAL, GNAO1, GNAQ, GNAT2, GNAZ, GNB1, GNB1L, GNB2, GNB3, GNB4, GNE,
GNG10, GNG11, GNG2, GNG4, GNG7, GNG8, GNL1, GNL3, GNL3L, GNMT, GNPAT, GNPTAB, GNPTG, GNRHR2, GNS, GOLGA1, GOLGA2, GOLGA3, GOLGA4, GOLGA5, GOLGA6L9, GOLGA7, GOLGB1, GOLIM4, GOLM1,
GOLM2, GOLPH3, GOLPH3L, GON4L, GOPC, GORASP1, GORASP2, GOSR1, GOT1, GOT2, GP5, GP9, GPAA1, GPALPP1, GPAT2, GPAT4, GPATCH1, GPATCH11, GPATCH2L, GPATCH3, GPATCH4, GPBP1, GPBP1L1, GPC1, GPD1
